Ntrk2
Mus musculus, miEAA, miRTarBase mature

microRNAs (10):
- mmu-miR-3473c
- mmu-miR-149-5p
- mmu-miR-343
- mmu-miR-124-5p
- mmu-miR-340-5p
- mmu-miR-181a-5p
- mmu-miR-204-5p
- mmu-miR-324-3p
- mmu-miR-7b-5p
- mmu-miR-223-3p
